Organism: Homo sapiens
Source: ChEA3 tissue library, pancreas
Content: genes co-expressed with the factor in samples of this tissue

Co-expressed genes (300):
ZNF777, RIPOR1, SP2, ZNF574, PACS1, VAC14, FBXL14, CCDC97, FLOT2, CCDC102A, GMEB2, TMEM250, ARRB1, CDC42EP2, CIZ1, SART1, EHD1, SLC1A5, BAG6, RELA, GJD3, MAML1, MEPCE, RAB1B, RNF40,
TWF2, HPS6, ZNF672, ORAI1, SETD1A, E2F4, ZNF628, AP5B1, HK1, PCNX3, HGH1, EEFSEC, RXRA, GRK6, TOR4A, CATSPER1, BCL9L, SUFU, ZBTB45, MAF1, RAB35, SHMT2, TAF4, CAPNS1, RAVER1,
CHERP, PCIF1, ITPK1, SCYL1, TRIM62, LRP5, SH3BP5L, FOXL2, ZNF362, SMARCD1, SRF, RGS19, BRPF1, GATAD2A, PIK3R2, MEN1, EIF3C, SPINDOC, PRPF6, PTBP1, ZNF142, GIT1, CHST14, TP73, RHOG,
ZNF408, MICALL1, PSKH1, SAP130, ZYX, KRT8P45, RBM38, VARS1, MED22, CRTAP, UBAP2L, FRMD8, MARVELD1, CASKIN2, RPS6KA4, PLCD3, ELF4, SKI, SH3GL1, NLRX1, NELFB, SRCAP, ZNF687, ZNF646, CTD-2135J3.4,
CTC-571O20.1, GPR137, WIZ, CMIP, CREBBP, CTU2, PTPN23, WDR24, RP11-603J24.9, PPRC1, CSK, GSK3A, RPUSD1, PPAN-P2RY11, BMP7, INTS5, KIF7, PKN1, ZC3H18, PPM1M, TRAF3, SPTBN2, POLRMTP1, THAP11, AC112497.1,
ARAP1, BUB1B-PAK6, RASA3, DENND1A, WWP2, ISL2, FADD, CORO1B, SYDE1, TGFBR2, TAB1, SLC6A9, RALY, ARMC6, TMEM201, MED26, PEDS1-UBE2V1, MAPKAPK3, RPTOR, DOLK, CABLES2, ELL, MRTFA, GRINA, DYSF,
RIN3, TRAF7, PCSK6, CMTM3, DDX54, CLSTN1, PEX14, ZNF282, HNRNPUL1, FPGS, TTLL12, CHMP1A, HYAL3, HCFC1, RP11-762I7.5, RAPGEF1, MLLT1, CCDC71, PC, CAPN1, NOC4L, TLE4, MTCYBP16, BCAR1, RP11-693N9.1,
ZNF592, RP11-1166P10.1, TIGD5, PITPNM1, SCAF1, TBC1D10B, ALG1L6P, RP11-1O2.2, BOK, CHPF, MGAT4B, PRR5L, PPP1R18, MED16, TRIM8, TRIP6, TEAD4, TFE3, DIDO1, RBM42, PYCR3, SAMD1, USP19, AXIN1, ADRM1,
GGN, UCP2, MTCO1P44, DHX38, HS3ST1, MAP1S, MAP3K3, ZNF213, F8A3, C19orf47, TGFB1, IFITM9P, CCDC86, CRAT, KCTD17, ATAD3A, FLII, AP2A1, CTSA, ZNF512B, SSTR5, PRRC2A, OMP, ZFP64, USB1,
CNPPD1, SCAP, NUP210, FOXL1, UPF1, SLC7A5, CYCSP5, SLC10A3, PATL1, TNFRSF8, C11orf68, SETD1B, TPD52L2, JDP2, UNC93B1, FAM53A, LRCH1, GUCD1, COTL1, KLF16, GGTLC5P, CELSR1, C22orf15, RP11-467L13.5, RP11-958N24.1,
DIAPH1, TLN1, TRIM26, CALHM2, ATP5MF-PTCD1, PEX10, KCNS1, CIC, FBRS, ZNF296, DPP3, TECPR2, ITGB5, CPTP, LATS2, WDR81, CPNE1, HLX, TRIM14, PLEC, FOSL1, NCDN, ABCD1, CCND3, SUV39H1,
NATD1, CARD11, ZNF185, SLCO4A1, MAD1L1, NAT10, BAP1, NPRL3, ZNF384, ZSWIM9, AC011530.4, TSPAN17, STRN4, CLIP2, PPM1F, ARMC7, NUP214, CTD-2046J7.1, VPS11, BCAR1P2, ESPNL, CENPB, PPP1R9B, ADCY3, CAD

Transcription factor: ZNF319 (zinc finger protein 319)
